Organism: Homo sapiens
Source: Enrichr library Rummagene transcription factors
Set type: gene sets mined from supplementary tables of open-access papers
Resource: https://rummagene.com/

Genes (67):
- KRABD5 (KRAB domain containing 5)
- AFF3 (ALF transcription elongation factor 3)
- FAXC (failed axon connections homolog, metaxin like GST domain containing)
- PRR16 (proline rich 16)
- MEIS1 (Meis homeobox 1)
- CCIN (calicin)
- APLP1 (amyloid beta precursor like protein 1)
- NPR3 (natriuretic peptide receptor 3)
- CEMIP (cell migration inducing hyaluronidase 1)
- KCNE5 (potassium voltage-gated channel subfamily E regulatory subunit 5)
- FAP (fibroblast activation protein alpha)
- COL3A1 (collagen type III alpha 1 chain)
- SCARF2 (scavenger receptor class F member 2)
- MGP (matrix Gla protein)
- MMP16 (matrix metallopeptidase 16)
- GLI2 (GLI family zinc finger 2)
- NRXN3 (neurexin 3)
- CMKLR2 (chemerin chemokine-like receptor 2)
- SCUBE3 (signal peptide, CUB domain and EGF like domain containing 3)
- GPC2 (glypican 2)
- DNAH14 (dynein axonemal heavy chain 14)
- DKKL1 (dickkopf like acrosomal protein 1)
- KIRREL3 (kirre like nephrin family adhesion molecule 3)
- DBH (dopamine beta-hydroxylase)
- HMCN1 (hemicentin 1)
- GFPT2 (glutamine--fructose-6-phosphate transaminase 2)
- SHISA7 (shisa family member 7)
- HHIPL1 (HHIP like 1)
- EDNRB (endothelin receptor type B)
- KRT83 (keratin 83)
- HS3ST3B1 (heparan sulfate-glucosamine 3-sulfotransferase 3B1)
- MAP6D1 (MAP6 domain containing 1)
- PTX3 (pentraxin 3)
- ANKRD1 (ankyrin repeat domain 1)
- UFSP1 (UFM1 specific peptidase 1)
- SHISAL1 (shisa like 1)
- CPED1 (cadherin like and PC-esterase domain containing 1)
- ZNF469 (zinc finger protein 469)
- DGKB (diacylglycerol kinase beta)
- MEIS2 (Meis homeobox 2)
- DAAM2 (dishevelled associated activator of morphogenesis 2)
- PKD2L1 (polycystin 2 like 1, transient receptor potential cation channel)
- RARB (retinoic acid receptor beta)
- SIX1 (SIX homeobox 1)
- ARHGAP28 (Rho GTPase activating protein 28)
- RFXAP (regulatory factor X associated protein)
- DMD (dystrophin)
- POSTN (periostin)
- IGF2BP1 (insulin like growth factor 2 mRNA binding protein 1)
- RAB3IL1 (RAB3A interacting protein like 1)
- GASK1B (golgi associated kinase 1B)
- PAMR1 (peptidase domain containing associated with muscle regeneration 1)
- POPDC1 (popeye domain cAMP effector 1)
- EID3 (EP300 interacting inhibitor of differentiation 3)
- ARL15 (ARF like GTPase 15)
- HMCN2 (hemicentin 2)
- FLRT2 (fibronectin leucine rich transmembrane protein 2)
- SH3RF3 (SH3 domain containing ring finger 3)
- SYT1 (synaptotagmin 1)
- MSC (musculin)
- DGKI (diacylglycerol kinase iota)
- HLX (H2.0 like homeobox)
- PID1 (phosphotyrosine interaction domain containing 1)
- POPDC3 (popeye domain cAMP effector 3)
- SLC34A1 (solute carrier family 34 member 1)
- F2RL2 (coagulation factor II thrombin receptor like 2)
- DOCK10 (dedicator of cytokinesis 10)

Set: PMC5918774-13287 2018 864 MOESM2 ESM.xls-sheet-AF MSC AND fMSC MSC
Study: PMC5918774
